Organism: Caenorhabditis elegans
Source: Gene Ontology annotations
Aspect: molecular function
Evidence codes: IBA biological aspect of ancestor; IEA electronic annotation; ISS sequence or structural similarity

Genes annotated directly (1):
- pgk-1: enables, IEA; ISS; IBA

GO term: phosphoglycerate kinase activity
Catalysis of the reaction: 3-phospho-D-glycerate + ATP = 3-phospho-D-glyceroyl phosphate + ADP + H+.
Identifier: GO:0004618
Parent terms: is a kinase activity; is a phosphotransferase activity, carboxyl group as acceptor
